Organism: Drosophila melanogaster
Source: FlyEnrichr library GO Biological Process 2018
Set type: genes annotated to a Gene Ontology biological process

Genes (29):
- Atg6 (Autophagy-related 6)
- E(bx) (Enhancer of bithorax)
- faf (fat facets)
- Glyp (Glycogen phosphorylase)
- GstO2 (Glutathione S transferase O2)
- LysE (Lysozyme E)
- MED6 (Mediator complex subunit 6)
- Nxt1 (NTF2-related export protein 1)
- PGRP-SC1a (Peptidoglycan recognition protein SC1a)
- PGRP-SC2 (Peptidoglycan recognition protein SC2)
- pirk (poor Imd response upon knock-in)
- Prosalpha6T (Proteasome alpha6 subunit, Testis-specific)
- Prx5 (Peroxiredoxin 5)
- puf (puffyeye)
- Rala (Ras-like protein A)
- sax (saxophone)
- scny (scrawny)
- senju (senju)
- slif (slimfast)
- SP2353 (SP2353)
- Spn27A (Serpin 27A)
- Spn28Dc (Serpin 28Dc)
- Spn77Ba (Serpin 77Ba)
- tefu (telomere fusion)
- Tim10 (Translocase of inner membrane 10)
- unc-45 (uncoordinated 45)
- upd1 (unpaired 1)
- Usp2 (Ubiquitin specific protease 2)
- wun (wunen)

Gene list: negative regulation of innate immune response (GO:0045824)
